Organism: Homo sapiens
Source: Rat Genome Database disease ontology annotations
Evidence codes: EXP inferred from experiment; IAGP association of genotype and phenotype; IDA direct assay; IEP expression pattern; IMP mutant phenotype

Genes annotated directly (24):
- ACE (angiotensin I converting enzyme): IEP PMID:11451295; IEP PMID:15131005
- SERPINC1 (serpin family C member 1): treatment, IDA PMID:8122184
- EDN1 (endothelin 1): IEP PMID:14556009
- CXCL8 (C-X-C motif chemokine ligand 8): EXP from CTD PMID:10660968
- ITGA2 (integrin subunit alpha 2): susceptibility, IAGP PMID:15104219
- PTEN (phosphatase and tensin homolog): IEP PMID:32595526
- TXN (thioredoxin): IEP PMID:15749180
- APOA4 (apolipoprotein A4): IEP PMID:20367977
- SOD3 (superoxide dismutase 3): IEP PMID:14592844
- PLAU (plasminogen activator, urokinase): EXP from CTD PMID:2382605
- ITGAM (integrin subunit alpha M): ameliorates, IEP PMID:18043994
- MMP1 (matrix metallopeptidase 1): IDA PMID:14675588
- MIR21 (microRNA 21): IEP PMID:32595526
- MIR126 (microRNA 126): disease progression, IEP PMID:32595526
- F7 (coagulation factor VII): IEP PMID:10653827
- ITIH4 (inter-alpha-trypsin inhibitor heavy chain 4): IDA PMID:10486281
- AGTR1 (angiotensin II receptor type 1): IEP PMID:11451295
- BDNF (brain derived neurotrophic factor): IEP PMID:16186425
- CRP (C-reactive protein): disease progression, IEP PMID:9761079
- AKT1 (AKT serine/threonine kinase 1): IEP PMID:20467748
- PAPPA (pappalysin 1): EXP from CTD PMID:11586954
- AGT (angiotensinogen): IEP PMID:11451295
- HMGCR (3-hydroxy-3-methylglutaryl-CoA reductase): IMP PMID:18333374
- SELP (selectin P): IEP PMID:21162967

Further genes annotated to more specific terms (2):
- KCNJ8 (potassium inwardly rectifying channel subfamily J member 8)
- ICAM1 (intercellular adhesion molecule 1)

Disease: intermediate coronary syndrome
Precordial pain at rest, which may precede a MYOCARDIAL INFARCTION.
Identifier: DOID:8805
Synonyms: angina at rest; anginal chest pain at rest; impending infarction; Myocardial Preinfarction Syndrome; myocardial preinfarction syndromes; Preinfarction Angina
Parent terms: is a coronary artery disease; is a Angina Pectoris
Child terms with annotated genes: Prinzmetal angina (2)
